# guanine nucleotide transmembrane transporter activity

Organism: Saccharomyces cerevisiae S288C
Source: Gene Ontology annotations
Aspect: molecular function
Evidence codes: IBA biological aspect of ancestor; IDA direct assay

Enables the transfer of guanine nucleotides (GMP, GDP, and GTP) from one side of a membrane to the other.

Genes annotated directly (1):
- GGC1 (Ggc1p): enables, IDA PMID:14998997; IBA

Identifier: GO:0001409
Parent terms: is a purine nucleotide transmembrane transporter activity
